Transcription factor: CC2D1A (coiled-coil and C2 domain containing 1A)
Species: Homo sapiens
Database: ChEA3 tissue library, cervix
Content: genes co-expressed with the factor in samples of this tissue

Co-expressed genes (300):
MAP3K10 KMT5C DOT1L ANO8 CYBA MED25 PTPN23 ZMIZ2 TMEM132A FHOD1 DAZAP1 SEMA3B REPIN1 ABCA2 PFKL SCAP RNF44 SETD1A DENND4B PITPNM1 PRRC2A RNPEPL1 THOP1 DDA1 DNM2
BAG6 HSD17B1P1 CRTC2 TMEM94 GAA HGS ABCD1 NPRL3 BTBD2 GALNS RGL3 PRR14 METTL26 IRF3 SF3A2 NLRX1 FLYWCH1 ANKRD13B EPS8L2 ARRDC2 OGFR NAA80 NCKIPSD ULK1 AGAP3
ENGASE CYP2W1 TMEM259 POLD1 SPPL2B CBS HDAC7 MST1R ITPR3 MSLN RUSF1 TJAP1 TYK2 MBD6 MED24 INPPL1 ADAM15 LDHD PAQR4 GRIN2D HCFC1 MAP2K7 DCAF15 MGAT4B GIT1
ATP13A1 RP11-5A19.5 RAB40C ZBTB7B LRP5 SMARCA4 ATXN2L SAMD1 PCSK4 ATN1 MAP1S RAVER1 CDK10 NOXA1 EGFL7 INO80E CAMSAP3 SIN3B FHIP2B NCLN PRKCSH RP4-583P15.15 PTOV1 ANKRD52 UPF1
SAMD10 PYCR1 MAP4K2 MTA1 ASIC3 MKNK2 SCNN1D FAM131C GTPBP3 SLC19A1 MLST8 LIME1 CLDN9 DPP7 PIP5K1C DCST2 MOGS DNAAF3 TMEM214 SCRN2 RASSF7 BCL9L PRRT1 LGALS3BP CACTIN
TCEA2 UNC119 UBE2O CBX2 CLCN7 PTBP1 ZDHHC11 CRYBB3 GORASP1 FRS3 FBRSL1 TSC22D4 ZNF276 ANKRD9 RIN1 AMH DHX37 PPP6R1 DVL1 ACADS EMD AP3D1 NR2F6 TAFAZZIN GDI1
PLD3 ADAMTSL5 PEX6 MATK ZNF598 ADGRE5 KCNAB2 SSBP4 PARP3 AGPAT2 HSF4 CHERP PNKP GNMT PTPRF FCHO1 RHBDF2 CDC42EP1 CORO7 GRIN1 PDE6G EEFSEC PPP1R13L TSPAN4 SETD1B
ALG3 CAPN15 PAQR6 ULK3 SYVN1 MLLT6 FBXL16 UNK NSMF HMG20B ZC3H3 GYS1 TMEM161A DGKZ PNPLA2 HACL2 ADM5 TNK1 ZC3H18 FAM193B PLPPR2 KIF21B SLC16A8 SYMPK STX1A
TMEM86B SYNGR2 NBEAL2 AUP1 HYAL3 UCN LPAR2 TNK2 ARFGAP1 XAB2 ABTB1 ZNF579 SNRNP70 REXO1 MAFK USP21 NCOR2 AC004985.12 PKN3 ZNF653 ARAF GALK1 GATA2 PACSIN3 TCAP
RAP1GAP PRSS21 TRABD LENG8 VARS1 CLDN15 RPAP1 PRR12 RP13-128O4.3 FKBP8 SOX13 TRAF7 TCF3 SLC26A6 MED12 MEF2B SLC25A39 MEF2D GCGR ATG9A MBOAT7 CENPT ST6GALNAC4 STX10 TNFRSF1A
CCDC154 ABHD14B KMT2B ACD CLDND2 RHOT2 ZNF524 HSD3B7 CNNM3 LTBR YIF1B PCGF2 TMUB1 BORCS8-MEF2B IFRD2 LTBP4 RAD23A MISP PIGT SCAF1 TNNI3 BEGAIN TEAD4 BGLAP MCRIP2P1
WIZ WBP2 EML2 SCAMP3 CLUH ZNF865 DMTN RARA DECR2 KRTAP5-1 B4GALT7 BRAT1 DNAAF5 RNF208 MFSD12 SHMT2 WFIKKN1 NFKB2 INTS1 AKAP17A AKAP8L SLC45A3 MRPL38 ABTB2 USP19
